Organism: Homo sapiens
Source: miEAA, miRPathDB GO Biological process mature

microRNAs (134):
- hsa-let-7a-5p
- hsa-let-7c-5p
- hsa-miR-1-3p
- hsa-miR-101-3p
- hsa-miR-106a-5p
- hsa-miR-107
- hsa-miR-10b-5p
- hsa-miR-1181
- hsa-miR-124-3p
- hsa-miR-1252-3p
- hsa-miR-125a-5p
- hsa-miR-125b-1-3p
- hsa-miR-125b-5p
- hsa-miR-126-3p
- hsa-miR-128-1-5p
- hsa-miR-128-3p
- hsa-miR-130a-3p
- hsa-miR-130b-3p
- hsa-miR-133a-3p
- hsa-miR-133b
- hsa-miR-135a-5p
- hsa-miR-135b-5p
- hsa-miR-138-5p
- hsa-miR-140-5p
- hsa-miR-141-3p
- hsa-miR-143-3p
- hsa-miR-144-3p
- hsa-miR-145-5p
- hsa-miR-146a-5p
- hsa-miR-146b-5p
- hsa-miR-1471
- hsa-miR-148a-3p
- hsa-miR-148b-3p
- hsa-miR-152-3p
- hsa-miR-153-3p
- hsa-miR-155-3p
- hsa-miR-155-5p
- hsa-miR-15a-5p
- hsa-miR-16-1-3p
- hsa-miR-181a-5p
- hsa-miR-181b-5p
- hsa-miR-181c-5p
- hsa-miR-182-5p
- hsa-miR-184
- hsa-miR-185-5p
- hsa-miR-193a-3p
- hsa-miR-195-5p
- hsa-miR-196b-5p
- hsa-miR-198
- hsa-miR-199a-3p
- hsa-miR-199a-5p
- hsa-miR-19a-3p
- hsa-miR-200a-3p
- hsa-miR-200b-3p
- hsa-miR-200c-3p
- hsa-miR-203a-3p
- hsa-miR-203a-5p
- hsa-miR-204-5p
- hsa-miR-205-5p
- hsa-miR-206
- hsa-miR-21-5p
- hsa-miR-212-3p
- hsa-miR-214-3p
- hsa-miR-218-5p
- hsa-miR-22-3p
- hsa-miR-221-3p
- hsa-miR-223-3p
- hsa-miR-23a-3p
- hsa-miR-23b-3p
- hsa-miR-26a-5p
- hsa-miR-26b-5p
- hsa-miR-27a-3p
- hsa-miR-27a-5p
- hsa-miR-27b-3p
- hsa-miR-29a-3p
- hsa-miR-29b-1-5p
- hsa-miR-29b-3p
- hsa-miR-29c-3p
- hsa-miR-3065-5p
- hsa-miR-30a-3p
- hsa-miR-30b-5p
- hsa-miR-30c-5p
- hsa-miR-30e-3p
- hsa-miR-31-5p
- hsa-miR-326
- hsa-miR-339-3p
- hsa-miR-34a-3p
- hsa-miR-34a-5p
- hsa-miR-34b-5p
- hsa-miR-34c-5p
- hsa-miR-3690
- hsa-miR-376c-3p
- hsa-miR-378a-3p
- hsa-miR-3927-5p
- hsa-miR-410-3p
- hsa-miR-424-5p
- hsa-miR-4256
- hsa-miR-4260
- hsa-miR-429
- hsa-miR-4464
- hsa-miR-449a
- hsa-miR-451a
- hsa-miR-452-5p
- hsa-miR-4720-3p
- hsa-miR-4761-3p
- hsa-miR-487b-3p
- hsa-miR-491-5p
- hsa-miR-494-3p
- hsa-miR-495-3p
- hsa-miR-497-5p
- hsa-miR-5003-5p
- hsa-miR-503-3p
- hsa-miR-505-3p
- hsa-miR-520d-5p
- hsa-miR-524-5p
- hsa-miR-543
- hsa-miR-5688
- hsa-miR-582-5p
- hsa-miR-618
- hsa-miR-625-3p
- hsa-miR-625-5p
- hsa-miR-630
- hsa-miR-656-3p
- hsa-miR-6740-5p
- hsa-miR-6826-5p
- hsa-miR-708-5p
- hsa-miR-7159-5p
- hsa-miR-8089
- hsa-miR-892b
- hsa-miR-9-3p
- hsa-miR-9-5p
- hsa-miR-92a-2-5p
- hsa-miR-96-5p
- hsa-miR-98-5p

microRNA set: regulation of cell population proliferation
